Relations of Homo sapiens DMTN in MSigDB transcription factor motif sets, through Pathway Commons

DMTN has its expression controlled by E4F1; GATA1; GATA3; HAND1; LMO2; PAX4; RFX1; TCF3; ZIC3.